microRNA set: RP4-697P8.3
Species: Homo sapiens
Database: miEAA, NPInter precursor

microRNAs (1):
hsa-mir-194-2
